GANAB (Homo sapiens): relations recorded in MSigDB transcription factor motif sets

GANAB has its expression controlled by DBP; IRF1; LEF1; SP1.